camp metabolic process
Homo sapiens, Harmonizome dataset GO Biological Process Annotations 2015

The chemical reactions and pathways involving the nucleotide cAMP (cyclic AMP, adenosine 3',5'-cyclophosphate). (Gene Ontology, GO_0046058)

Link: http://amigo.geneontology.org/amigo/term/GO:0046058
Set type: biological process

Genes (34):
ADCY1 ADCY7 TAAR1 PDE7B PTHLH PDE3A UCN2 PDE3B PDE4D ADCY3 PDE1A PDE11A PDE7A ADCY9 ADCY5 PDE8A PDE1B ADCY8 RAMP2 ADCY4 PDE8B PDE2A ADCY6 ADM CALCRL
PDE10A PTH PDE4A ADORA2A ADCY10 PDE4C CACNB4 ADCY2 PDE4B
